# 9-cis-retinoic acid biosynthetic process

Organism: Canis lupus familiaris
Source: Gene Ontology annotations
Aspect: biological process
Evidence codes: IBA biological aspect of ancestor; IEA electronic annotation

The chemical reactions and pathways resulting in the formation of 9-cis-retinoic acid, a metabolically active vitamin A derivative.

Genes annotated directly (3):
- DHRS9 (dehydrogenase/reductase 9): involved in, IBA; IEA
- ALDH1A1 (aldehyde dehydrogenase 1 family member A1): involved in, IBA
- ALDH1A3 (aldehyde dehydrogenase 1 family member A3): involved in, IBA

Identifier: GO:0042904
Synonyms: 9-cis-retinoic acid anabolism; 9-cis-retinoic acid biosynthesis; 9-cis-retinoic acid formation; 9-cis-retinoic acid synthesis
Parent terms: is a retinoic acid biosynthetic process; is a 9-cis-retinoic acid metabolic process
